PMC7553275-ppat.1008851.s008.xlsx-UP HS Genes overlap-Unique To Duodenum MAP3K14
Homo sapiens, Enrichr library Rummagene kinases

Study: PMC7553275
Set type: gene sets mined from supplementary tables of open-access papers
Resource: https://rummagene.com/

Genes (331):
SDHAF2, RHOG, MICB, HID1, OR10H1, SLC75A1, ANKHD1-EIF4EBP3, KIF12, RHBDD2, GABRP, DNM1, AUP1, NPC1L1, CDH24, CAMK2N1, PCOLCE, KRT10, CACNB1, CPNE1, FAAP20, NOTCH3, SLC25A25, FAM227A, DDX39A, ATAT1,
NUAK2, YJU2B, STXBP2, GNA15, JMJD6, ROBO3, DENND6A, RAP2C, EHD2, TK1, SIRT1, PLBD2, SGSM3, VPS9D1, ARFRP1, WFS1, MT-ND1, LRRC69, ZFPM1, POLR2I, BCOR, NRBP2, TMEM234, PROSER2, IGFBP7,
CPNE7, CYP1B1, RAB3IL1, KMT5C, ERN2, XAB2, ZNF358, STXBP1, ONECUT3, HTR1D, MAMSTR, KLF4, PLCXD1, TEAD2, MT-ND2, MYADM, ZNF579, NLRC5, RNF39, RFNG, THOC6, TRPM5, ANGPTL8, SLC25A29, RHOC,
PDE12, CENATAC, FOXA2, FSCN1, HDHD3, SLC17A9, C1QL1, TNS4, PBXIP1, IGFBP3, PERM1, PLEKHH3, FOXO3, PLA2G15, GZF1, LENG8, EOLA1, ARL6IP4, PTPN12, RUNX3, GPCPD1, IL3RA, H2BC18, UBXN11, ANKHD1,
GPRC5C, CMTM3, RPS17, CENPT, CABLES2, EVA1B, SMIM35, MT-ATP8, DLG4, CPEB2, TNFSF12, H1-3, OR10H2, RHPN1, IFI27L1, NKIRAS2, PRKCG, GPATCH3, DPM3, DRC10, PGGHG, PPP1R14C, COL16A1, PDE9A, IFRD1,
E2F3, CCDC9, SRGAP1, LUC7L, KLC1, CEP131, GTF2A1, CNOT9, SHPK, ANO9, FBXL12, CCDC24, MUC20, TBX6, RBCK1, FA2H, DDAH2, STX4, SETD1B, TLDC2, CLASRP, TMEM134, MLPH, SARAF, REEP4,
ENTPD8, LPCAT4, ARHGAP30, ELOVL1, PCGF2, VPS37D, TMUB2, UBOX5, CDK16, HES5, FPGS, LOXL4, TP53INP2, CMPK2, JSRP1, SMTN, SMIM1, RRBP1, LTB4R, EOLA2, DNAJC4, NOXA1, NDUFA13, BLOC1S1, ZNRF1,
RTL8A, CRY2, URAD, MUC4, WSB1, KBTBD2, CRACR2B, IFI27L2, RTL8B, GPN2, STARD4, SCD, SLC9A1, ZMYND19, SLC15A3, TMEM219, TJAP1, ACTG1, MT-ND4L, RGL3, S100A16, SIGIRR, ARHGDIG, LPAR5, ZFP36L2,
PICK1, WBP2, MNT, MIDN, FADS3, EPOR, LSMEM1, MMP14, PCSK9, PCSK4, GLIS3, KISS1, GIPR, PLEKHO1, ISYNA1, GPRC5A, ACSL4, TPBG, PEMT, ATF6B, HINFP, SEMA3B, GTF3C5, AGPAT1, FBLIM1,
HMGCS1, PALM3, DLK2, RASSF7, SLC19A2, NFIL3, SAMD1, NKRF, ABTB1, SGSH, NRM, CNN2, NDUFB8, MARK4, ZDHHC18, ADAMTS15, TNFRSF14, ISG15, PITX1, ORMDL3, TMEM120B, ANKRD22, MVD, TPM2, UBAP2,
KCTD5, NECAB3, GABBR1, HSD17B7, SCNN1A, ANKRD37, NDUFV1, COX6B2, KCNN4, NAA16, RGS11, MICA, MX1, RNF168, SRRM1, ATG9B, CATSPERB, RTL8C, FCHO1, RAD9A, TNFSF12-TNFSF13, NDUFA11, DEPP1, PHPT1, PCGF1,
SPINT1, DAPK3, RTN4R, CHKA, CBY1, ZSWIM6, OR10H5, CLDN15, HMGCR, LRFN4, COL7A1, PPP1R14A, MX2, MAPK3, SLC29A2, LMNTD2, LMNA, PSMA1, AMN, CLK3, CDK2AP2, PIDD1, UBTD1, CYSRT1, MT-ND5,
RPIA, FAM89B, CLDN9, CA12, PAN3, TAP2, TGIF2, SIPA1, DPYSL2, TRIB3, VPS28, NLGN2, PROC, PLA2G3, GALE, GMPPA, PHF23, MED11, ARRDC1, OASL, NPDC1, TAX1BP3, OGA, SLC34A2, EPS8L1,
DLGAP4, PMPCA, ABHD11, CCDC85B, ZMYM3, IFI27
